Organism: Homo sapiens
Source: Harmonizome dataset Roadmap Epigenomics Histone Modification Site Profiles
Set type: histone modification site profile
Association: gene-histone modification site profile associations by modification of histone near gene in cell or tissue
Measurement: histone DNA-binding by ChIP-seq

Genes (2159):
DUSP1, HMG20A, ACSL4, HACD3, PDSS1, FAM201A, MAP1LC3B2, HASPIN, PIK3R3, ALG11, FBP1, BRPF3, LOC100268168, MBTD1, AK8, NEDD4L, CCT6B, LOC100132352, GTF2H3, DIPK1A, ADCY3, CEP83, CLASP2, METTL4, MT1F,
LOC440434, FNDC3A, GTF2E1, CCDC144BP, INVS, HOXB4, CASK, ARL6, DHX29, IARS1, DRAM2, CD68, POM121C, MAPKAPK3, PI4KA, IDH3G, INTS15, DCTN3, CFL2, PLD3, ATP5MF-PTCD1, DPYSL4, NAA40, MAPK11, ACER2,
DLGAP5, JAKMIP2, FANCC, BLOC1S2, LOC389705, PAPOLA, ART5, HDHD3, KIF20B, PPP2R2D, ALDOA, ARPC4-TTLL3, AGBL5, NDC80, LYST, ELMOD3, ANKS6, CCDC14, AP2M1, HERC6, CHLSN, FAM24B, CCDC24, COA6, ADAMTS6,
CRYZ, NFYB, LMAN2L, MIR1260B, AIM2, MIER3, KAZALD1, MTHFD2L, PLXNA2, NELFA, CRPPA, HSD11B1L, CNIH1, MIR4434, CAND1, MIF, FRS3, DNAJC17, CENPW, CUL2, PNPT1, PLEKHA8P1, LIPA, TEDC2, GZMA,
DEPTOR, IMPACT, NAA60, MFSD1, GADD45G, FAM86EP, SPRING1, ING2, DYNLT3, KDM2A, ATP6V0A1, PGD, BTBD6, ATG4A, MIR626, PIMREG, TSLIG3A, COPB2, CD59, LOC554206, MMRN1, DEFB129, NUDT15, FAM86FP, DCBLD2,
GALNT11, AUNIP, BRAP, ATP5PF, PRH1-PRR4, KIF14, SLC71A3P, ARL2-SNX15, OAS3, GGCX, ACSL1, AZIN1, CEP89, MEST, ABHD1, MIR1205, NAPG, DAP, B3GNT3, DEMA1, GLI1, CENPF, FAM24B-CUZD1, EMP1, FBXO28,
INPP5K, NFXL1, CHUK, CECR3, FLYWCH1, MSS51, LGMN, ALKBH4, RIDA, LOC339803, C11orf24, APOL1, DAAM1, CBY1, CRK, CENPL, JMJD4, ATP6V1H, MLYCD, KIF27, AARS2, ARL3, PGAP1, HSPA2, GDAP1,
LOC284080, MIR21, ACAD11, ATP6AP1, NCMAP, MIDEAS, CYB5B, ARL13B, BTAF1, AP1G1, MRPL47, TEPSIN, OGFRL1, COX10, DSTYK, IFT52, MAGEH1, KCNQ1OT1, FAAP24, CSKMT, GINS1, ARHGAP18, POMP, METTL2A, ATP5MF,
KIF3B, CDC123, EPHB6, CHMP1B, FGF22, FBXO45, HJURP, MSANTD4, DCTD, DUSP18, DNAJB14, AFG1L, MTFR1L, C16orf95, CSTF2, FBXW8, FMO5, CLCC1, CATSPERE, FARSB, IFT22, DDX60, MRPL21, LIMA1, AASS,
NSL1, DNAAF19, NME3, HSPA6, HIRIP3, PAFAH1B3, CMSS1, PGLS, LRP12, OR2L13, FAM222B, EIF2B4, CLIP2, DPY19L2, H6PD, ARMC6, PODNL1, EOGT, EFCAB7, FBXO44, COA1, ALG1, DHRS4, PCNX4, ADCK1,
CDC25C, AGK, IRF6, HSPG2, GPRC5B, NOP56, MYO9A, KCTD9, BORCS7, CIMIP6, BIN1, PMM1, DISP1, CXorf58, L2HGDH, EXPH5, MUL1, MRPS2, ZNG1A, METAP1D, BSN, MTRES1, IFI27L2, CFAP126, FAM86C1P,
PON2, GAR1, NDUFS7, NDEL1, ATRX, MSTO1, CTNS, BMP2K, LONRF1, PGBD2, DHX30, H2BC9, PAK1, ATP5ME, MRPL4, HMGCL, LINC01465, PLEKHA8, IFT57, GDI2, CCZ1B, E2F6, LOC652276, SPACA9, LSM11,
MIR4710, PCNX2, KCNJ10, MESP1, DUSP8, GAN, CDC42BPB, KBTBD8, KPNA3, MKNK2, ACP5, CTSO, C12orf60, GIPC3, MPC1, KCTD5, F2RL1, DYNC2H1, INPP5B, OXR1, GCA, ABCA1, MON2, NBEAL1, EFHD1,
POLI, EBPL, HMGCS1, MTCH2, SPMIP4, ENSA, PIKFYVE, IVD, CHM, COPG1, PIGT, DHX57, GIMAP4, FECH, PORCN, NAP1L1, MVD, CDK10, SLC33A2, IP6K1, COL6A1, EFHC2, PIGU, LRRC8D, MCOLN1,
LDOC1, LCORL, PMS2P2, MCMBP, AP1S3, ADGRL1, FAM241B, LOC100131496, EEF1AKMT2, PLOD3, NUDT6, CCDC28B, PCCB, CLPTM1L, ELL3, DNAJC10, PCDH18, GEN1, G6PD, MCM3AP, DNAAF6, DERA, LOC100133315, BRWD3, KDM6B,
CEP192, NDUFA7, HAVCR2, CDK19, LOC100130451, FAM229B, LHPP, MIR4754, CHAC1, DOK4, FBXO21, MYPOP, H4C3, ANAPC13, DACT3, RNF32-DT, C3orf38, NUFIP1, EXD2, PPM1J, KIFAP3, HDAC10, VCF2, FAM168A, PRKAG2,
PLCXD1, RFLNB, AKR7A2, CPLANE1, CETN3, MEOX1, CENPBD1P, CA5B, ANKRD13C, NAXD, ATP10D, EXO1, FAM66B, GNMT, HEXA-AS1, KIF21A, PHACTR4, ARHGAP17, CLINT1, AKAP7, RIOX2, ATG5, LACC1, BLVRA, IDH3A,
BAIAP2, CSTPP1, CD58, CBX8, BOLA3, DUSP10, GPD1L, ACTL6A, CC2D1A, ATRIP, H3C10, LINC00467, PIAS3, ICE1, NUDT12, ASB9, CENPM, C3AR1, GID4, CENPH, BCKDHB, HTR7P1, THAP12, ADISSP, MRPL42,
LIG3, CASTOR3P, LINC02913, ITGB3BP, NOC2L, BMS1P4, IRAK1, KIAA0319, TOP6BL, ANXA2, KAT7, DCTN5, DEPDC5, DCAF7, ATP6V1F, DCUN1D1, DNASE1L1, CENPE, GSTM1, EIF2S3, HLTF, AGO4, KDM5B, ERI1, BNIP3L,
PITRM1, LCOR, NUDT16L1, ITPKA, CBFA2T2, C19orf47, ITGAV, MIR3917, ABI2, DYRK3, OGDH, ABHD10, IFI44L, ENDOD1, CIAPIN1, EPOP, HDX, MRPL11, DHRS7B, PRCP, FBLN7, DAPK3, PC, MIF4GD, ICAM3,
KAT2B, GLMP, KIAA0319L, CRIPT, LMCD1, CNOT10, AKAP1, PNRC2, CEP44, FOXRED2, POMGNT2, HERC5, ABRAXAS1, CRTC1, ELL, DEPDC1B, DIS3L2, MPZL2, NHLRC2, EPB41, PLBD2, ARHGAP5, FHIP1A, BLZF1, INCENP,
HSF2, AP1S1, DCPH1, ICAM1, FSAF1, HEBP1, PGGT1B, CCDC134, ARL15, DNAJC24, DBF4B, ALDOC, GPR157, NME1, MYH10, ARRDC1, MRPS15, SVBP, MPHOSPH10, CD320, LOC399815, NUP93, FOXK2, IMMP1L, DHRS4L1,
CASC2, ATP8B2, CD274, IKBKB, OR1F2P, HEMK2, LIMS1, NEIL2, H1-0, FAM76B, LOC220729, HDAC11, FXR1, FADS2, LYAR, OSBPL9, ACAD9, PAM16, HSD17B12, PCGF6, ACTR5, PCCA, EXO5, CTBS, PAK1IP1,
ADD2, HELLS, KIF3A, KATNB1, FLII, PUDP, DHTKD1, ERCC6, CXADR, SACK1G, ADIPOR2, MIRLET7I, MAP6D1, KICS2, FBXL17, FGF14-IT1, QTGAL, NAA30, KLHL28, CEP43, ISOC2, CISH, CCDC88A, ODC1, DARS2,
CCNL2, CMC1, HBEGF, ALDH6A1, AMFR, HSPA4, ABTB1, ASB8, FPGT-TNNI3K, NAA38, CREB3L2, LOC154761, IL27RA, MOV10, PRMT3, CINP, EFR3A, COA7, MIR3180-4, COMMD4, MIR570, PRKAA1, ALG8, GALNT7, MRRF,
LOC554223, PHPT1, NR2C1, IMPA1, ACACA, PGM2L1, SLF1, IMPA2, FANCG, PARG, ESR2, ATG10, NUSAP1, CAPNS1, ENDOV, MAP3K13, MRPL38, ELK1, LCA5, CPT2, FAM185A, EIF2B3, GALE, FEM1C, GXYLT1,
MELK, CFAP92, LMBRD1, SLEAR, POP1, MATR3, FBXW9, HADHB, CACHD1, NFYC, POLQ, MRPS18A, ZFTA, CDC40, ABL2, NEO1, PPIAL4G, DNTTIP1, KATNIP, GORAB, PMEL, NFKBIZ, MLH3, C21orf58, PQBP1,
GPR135, MRPS9, FN3KRP, ERCC2, ITSN2, HECTD1, ELP1, LOC283335, NDOR1, ANKRD36B, C11orf91, CALCOCO1, GJC3, NME1-NME2, AP2A1, CBFB, EIF2AK4, CCDC38, GADD45A, COQ7, MBTPS2, LOC643542, DDX11, ACOT7, DLL1,
MCRIP1, CEP72, BDNF-AS, NUCB1, NICN1, HLCS, DCTN6, NACC2, MRPL2, MVB12A, PHOSPHO2-KLHL23, PELO, C19orf44, HS1BP3, PPP2R5B, CDK1, MT1E, MIR3936HG, CHCHD6, KIAA1328, MMAB, PPP4R4, EEF2KMT, CFAP69, FHIP2A,
COX16, PPP1R2, DUSP23, GAA, COQ8B, ABAT, KCTD13, LMBR1, PRDM10, MTFR1, NSMCE3, CYRIB, AIG1, FIG4, ARFGAP3, USF3, MIR4651, CTIF, IMP4, MED30, PHLDB3, EXD3, ARL16, ITCH, CCDC124,
NOTCH2, POR, LOC100134868, LRP11, AKIP1, INTS4, C10orf67, GIPR, INIP, EFNB1, PRXL2A, MTA3, CYP2J2, LRRC73, MIR423, POLR1A, MCU, ARG2, HCG11, MTMR10, GUSBP2, PPP1R3D, ABCA2, PIK3CA, AHI1,
CYB5A, DYM, GGA1, PER2, KPNA5, GEMIN8, LOC100240735, DNM1P46, DBF4, ARHGAP10, NBPF3, DUSP22, KLC4, BRMS1L, WASHC5, D2HGDH, LRTOMT, GGA2, C22orf23, GTF3C6, HIGD2B, C19orf73, GTF2E2, GLIPR1L2, C3orf52,
PLEKHM2, POLR1B, NYAP1, CKAP2L, DPYD, KLC1, H3C11, POLR2L, MTMR8, ATP6V1C1, CTSL, KRAS, LENG9, NEURL2, LNPK, DUSP6, NSMAF, C2orf76, FBXO10, ARHGAP21, AXDND1, LOC283683, BOD1L1, CFAP52, NPEPPS,
GATAD1, ASPM, PRDM10-DT, LRRC3, LOC285074, GTF3C1, NME6, FLVCR1, HGS, GZMM, FERRY3, KANK1, ANKRD33B, OTULINL, FAM86C2P, GFPT1, LRP6, HDHD5-AS1, GRK3, ARAP3, CCSAP, MIR4466, LPCAT1, TLNRD1, NDRG2,
ALG6, AKAP9, CECR7, ATXN1, ANO6, ERBB3, PDPR, LZIC, FDX2, MBIP, IQCH, NMNAT3, POLL, AHSA1, HSD17B11, C1orf220, EPHA4, GFER, PLXNC1, PDCD11, C5orf15, PINX1, MTMR12, ALS2, NUP42,
OCIAD1, ATP9B, MEAF6, PDCD2L, PPME1, DHX35, LOC81691, LGALS9, GALNT10, MCUR1, POU6F1, GTF3C5, FAM53A, MAP3K4, ATAD1, NDUFB6, GATB, MRPS27, ACSL3, CDC37L1, FOSL1, MIR33B, APOO, HDGFL2, EXOSC1,
ECI1, CHRNA6, OSBPL11, MPND, FAM234A, VPS26C, CHTF18, FAM66C, B4GALT5, MGST3, MRPS16, FBXO25, ANKRD50, DCDC1, ARMC7, MIR1292, CCDC184, CRYL1, ANTKMT, POC1A, FAM167A, CFDP1, CLASRP, MGST2, ADGRF3,
OSTC, LRRIQ3, NEU1, PARPBP, MIR1538, POT1, KIF20A, CLSTN3, DNAH6, MROH8, ANKS3, FEN1, DNAJC13, LAMTOR2, BTBD8, COQ9, DNAJC28, GPALPP1, LETMD1, CHRAC1, LRRCC1, NIPA1, CPSF3, EEF1E1-BLOC1S5, PMS2P5,
GATD1, POLR2J2, PCED1A, GOT1, CAPN15, BDH2, WASHC2A, DNAJC18, PET100, HOMER1, C1RL-AS1, FLJ33534, DMAC2L, EIF2B1, ALG14, CTH, MSANTD3, CCDC146, ACVR2B, EML2, LRRC42, NAA50, MTERF1, BCAS3, GPHRB,
EML5, EHMT1, NSUN5, CADM4, NUDC, CGN, NCAPD3, HSD17B7P2, CMPK1, FBXL19-AS1, TMEM94, CFAP298, MINDY4, CEP290, MTURN, PHKA2, GINS4, NT5DC1, FZD3, COQ4, OAF, ADAM22, MFHAS1, C1orf53, IFI6,
PDP1, MAD2L1, ODF2L, MIR933, ORC2, NPHP3, C19orf48P, COMMD3-BMI1, CWC27, ECSIT, MCM5, DSEL, PDSS2, EIF1AY, PHGDH, ACADS, CHD6, CACTIN, C2CD3, ARID3A, DMXL1, NDUFB2, GPR55, BLOC1S3, CUL4A,
GNB1, EPSTI1, ATOX1, PELI2, PRKDC, NCBP1, MED25, HIVEP3, MIR197, MKNK1, H4C8, PRKACB, GINS3, EHHADH, PFN4, EEPD1, MCAT, EMSY, LOC100630923, PARD6B, LAMP3, DSN1, BEX2, PCNA-AS1, DNAAF8,
LSS, MMAA, COQ3, PASK, AIFM2, FCSK, FAM153CP, KIN, CENPO, KIAA0825, MORC2-AS1, DENND3, PPP2R3C, HIGD1A, ARMC5, FNBP1L, LDAH, LOC150776, CD99P1, HMGXB3, ARFRP1, ITGB1BP1, DTWD1, MARCHF9, METTL14,
INO80E, APMAP, CWF19L2, ORAI3, LOC286059, ASAP3, MAPKAPK5-AS1, CTNNBL1, ATR, ESF1, PPIE, CEP152, CIAO1, NUDT18, LOC100505715, MAST3, CLCN5, MOK, DOCK9, C10orf95, GHRLOS, GPRASP1, GNS, AMDHD1, CCDC152,
CLIP1, MAGED1, DCPS, ANKRD27, ARID4A, BBOF1, FIGNL1, PPP2R3B, AK5, DOCK4, KLHL34, MCPH1, ARIH1, BORCS7-ASMT, C12orf75, PFKM, CARF, MRPL28, FHL3, CARMIL3, ARRDC1-AS1, KDM4C, NAPA, LINC02693, PLS1,
GPAT4, MBNL3, LRATD2, NQO1, BOLA1, CCDC88B, ALAD, MORN2, IL15, DSCC1, LOC339807, MIR4665, GLMN, BAD, ATXN7L2, ABCA11P, INPP5F, NOCT, GVINP1, CERS5, MANEA, CDK18, ATP1B1, ASPHD2, PRKCZ,
CAPN5, ESPL1, DDHD2, GTSE1-DT, CHCHD2, HCN3, METTL9, ITFG1, PPP2R5E, MIR4322, C19orf25, BMP1, MCCC1, ACO2, LOC100287944, CCNQ, MED4, GLB1, PRKAR2A, CFAP57, H2BC18, DUS2, FAR1, ARRDC2, DENND10P1,
MTX1, POC1B-GALNT4, FAM234B, PDLIM7, GMPR, PTPA, NUP188, BRME1, IGHMBP2, PRDM15, MEGF8, CTSW, SLC71A2, GOLT1B, ATP5PD, BMPR1A, MRM2, PAIP2B, OAZ3, KLF5, NCAPG2, ISM1, DDX11L2, DUSP3, FAM221A,
CCDC150, LRIF1, CEP70, OTUD7B, IFIT3, NUF2, LOC642846, ETFDH, ARPC4, DMXL2, DRC8, LOC646903, ING4, PLGRKT, MSH2, DPP3, MRTFA, ACP1, BIK, NGDN, GINM1, CPAP, KMO, KLHDC8B, KDSR,
ARHGAP5-AS1, NCAPH, AHR, KIF3C, CFAP20DC, FANCA, CENPU, BTF3L4, PM20D2, PLK4, DNAAF11, MTMR14, JUN, NSDHL, HPCAL4, MCCC2, LINC00652, MANBA, ACIN1, MCEE, DESI1, DTX4, PCBD2, OSBP2, LRWD1,
MANBAL, DDB1, GPR3, NSMCE2, KNL1, CCDC159, CYP1A1, C1orf50, NFAT5, FADS3, MECR, AK7, POLR3A, PEMT, ERBIN, NT5DC3, EIF2AK2, ANKRD36, PIGY, BICDL3P, LPP, NDUFB5, PICK1, PRDX6, DNPEP,
ELP4, IPPK, APOL6, NPHP3-ACAD11, MSTO2P, DCAF17, PLEKHG1, LIN52, CAMKK1, EAF2, KDM5D, CAPRIN2, PEX11G, MIR760, RTL6, DCP1B, P2RY14, ASB13, ERI2, ADRB2, GPSM2, ACBD5, PHB1, NIP7, KCTD12,
DBI, METTL2B, ARVCF, EZR, MEX3B, CHD9, CDKL5, KPNA2, HELZ2, PACRGL, ABCA5, MVB12B, PLOD1, KLHL26, ITGA3, PHF20, C11orf65, PEX16, MDGA1, PLK1, HPRT1, EVA1C, ATG4C, ACOT9, FAM174A,
KLHL9, PIM2, NKX3-1, PCDH9, LYRM7, MESD, PIN4, NDUFAF8, LINC00324, CITED4, LOC391322, CHMP2B, MAP3K10, OSBPL1A, MIR1248, EPB41L5, CETN4P, GLOD4, DTX2, IGFBP4, LOC100294362, KCNJ11, KTI12, CTBP1, CIB2,
OXSR1, LOC645513, BLMH, KCNG3, CRTAP, GNPAT, MSMO1, CYB561, PNMT, ACOX1, OSTM1, MAP3K7, MAML1, FRG1, MSANTD2, PPP2CB, BBS2, PANK3, LYSMD4, NAPB, POC1B, LYRM2, BICDL1, NHEJ1, MXRA8,
CCDC39, MIA3, IFIT1, FBXL6, DDX10, INTS7, FMC1, IRAK1BP1, MVK, ARL1, CEP104, ILF3, FAM151B, DDX12P, KLHL3, AMOT, ADM, ALG10B, ADCK5, H2BC10, LAG3, KIAA1586, NDUFAF5, MXD3, C4orf46,
FLYWCH2, HECTD2, DENND1B, NUDT8, NFIL3, PHF14, NDUFB9, ODR4, ACP2, CDK8, ARSA, INTS6, CCDC83, AVEN, POLE4, GSPT2, NR1H3, FUNDC1, NFKBIB, PLCD1, PEX39, CRELD1, IL1RAP, ADI1, LRRC34,
MBD4, NVL, DTL, MAP4K3, GUSBP4, POLR3B, LOC148413, FAM156A, GLB1L2, FOXO3, ABL1, FZD6, DGCR6, DYNC1LI1, PHC1, MIB1, DNMBP, ERMARD, WDCP, ALG10, AREG, KCTD10, BTBD10, LMBRD2, OS9,
CD109, ALDH1B1, HOXA4, CD200R1, GGH, CCNG2, NTHL1, FHIP1B, MED19, ERP44, CHTF8, ENPP2, NUB1, ACVR2A, FAH, CMAHP, CYP2U1, CDS1, ERMAP, LTA4H, ATG3, LRR1, HROB, DBT, ASB16-AS1,
MIR611, GSTA4, LRCH3, ATP5F1C, NOL10, CCAR1, ESD, POLR2F, CEP131, ANKMY2, BRD3OS, MAP2K5, MOSPD1, KRT8, APOOL, CRABP2, AK9, HELZ, AKAP8, DCAF4, ABCD3, PARP14, KATNAL1, ADGRA3, CDC26,
BBS1, IRAG1-AS1, HMGN2, NIPAL1, MGMT, FAM227B, DCUN1D5, HECTD3, MIR3180-5, LOC100506071, LIN7C, OPN3, FAM204A, CCZ1, AIRIM, NIPSNAP3B, DPCD, DKC1, ACY1, EPN1, EPM2A, JAK2, HENMT1, NPHP3-AS1, LYRM9,
LOC728323, AP1S2, PHOSPHO2, EIF6, PGAP3, ENTPD5, ABCC4, CDC42EP2, NNT, PPP1R13L, NSRP1, POLR2J4, ACO1, DNAAF9, COQ5, OCRL, BRD10, CCDC171, EFCAB13, PPFIBP1, DONSON, LRRC23, SNU13, LOC100288069, GARS1,
MDM2, FLCN, PGM3, LINC00240, AKAP5, COL6A2, NLRP3, FBXL18, ERRFI1, CLUL1, NTPCR, LOC339874, NAGPA, TMEM250, HECTD4, DNAJC3, NISCH, CERK, EVI5L, NDUFS5, GPS1, FAM220A, NCK1, CCNT2, NCKAP1L,
CEP162, MMS22L, GALK1, ERICH1, CR2, MED23, PLEKHO2, PM20D1, PHKB, LOC100287015, LOC100130950, CTTNBP2NL, MRPL9, INTS9, DUSP19, FAM120AOS, LRRC58, NACC1, EXOSC10, PLA2G12A, AMBRA1, LRRC40, LACTB2, BLVRB, HTATSF1,
PHF5A, EXOSC5, H2BC26, ID1, EMD, PDHA1, INGX, ERGIC3, FRMD6-AS1, CFAP263, FUZ, GAS5, HADHA, ADPGK, CD99L2, PARS2, E2F5, JPT1, CALR3, FPGT, UTP25, DENND10, PRKAB1, ZFTRAF1, FTCDNL1,
CFAP210, EED, IPO13, HSD17B10, NME9, ELAPOR2, LIMK2, PLA2G4C, CDK5RAP2, FAHD2A, MRPL50, PLXDC1, KIF16B, MELTF-AS1, GMNN, PAOX, MAU2, OAT, EXTL3, BBS4, PRORP, GPR84, DGKQ, NKG7, OLA1,
MASTL, GEMIN6, CEP170B, IDH3B, POLR2J, ESAM, IQCB1, MBOAT2, GSS, RLIG1, DPAGT1, HSPBP1, COMMD9, LIMD1, FDXR, INSIG2, APEX2, CIAO3, EXOC6B, MTMR3, ZNF875, KIF13B, EEF1E1, ME2, PSMA3-AS1,
MIS18BP1, FARS2, ISCA2, PCGF1, APLP2, GOLPH3L, AGO2, HNRNPA1L2, CCDC180, GMDS, ATP5F1A, MIR31HG, AVPI1, ABITRAM, NUMBL, BSN-DT, KASH5, MTMR9, HACE1, PES1, NUP62CL, HSD17B14, BABAM1, LCMT1, DPY19L4,
VIRMA, COPS4, LOC728613, APIP, CDKL2, PCSK4, BTRC, CLDN12, CDIN1, ACAD10, GBE1, LOC646762, NUDT16, CCNE1, IFT88, CES2, PITPNB, CAMSAP1, GMPPA, KIF18B, ACAT1, ERAL1, PNISR, LOC100289561, LOC100507373,
NCDN, MED6, IFT20, COPS6, CTTN, PML, FLVCR1-DT, MICU2, C2orf15, ANAPC1, COXFA4, MICAL2, MATCAP1, AGPAT5, MIR718, CFAP91, SANBR, CDK5RAP3, NUDT3, MGC72080, ARMH1, HSPA13, EBF1, FAM135A, GTF2IRD2,
CORO2A, BBS12, FAM43A, ALDH3A2, NEK4, PNO1, PFN2, POLR3K, MAD1L1, GNPNAT1, GABPB2, NEIL3, GPAM, DYNC2LI1, ING5, FKTN, CEP68, GREM2, CCDC163, NUP85, PEX7, COPG2, CYP2R1, AGGF1, DOLK,
KLHL8, SACK1F, NDRG3, ASPSCR1, GINS2, MOCOS, PIGF, NDUFA12, AUP1, CHST7, DFFB, LSG1, MRPL45P2, CDCA4, ASXL2, AHCTF1, ARHGAP26, PDCD5, HDGFL3, ANP32A-IT1, MARCHF6, KCNMB4, MYH7B, BOLA3-DT, IDE,
ANAPC4, COG6, CCPG1, ORC3, PALB2, FANCI, SAXO6, PDLIM5, EXOC1, HDAC8, FLT1, DNA2, MIMS1, GTF3C3, LOC284798, CFL1P1, ATOSA, CEP85, ANKRD31, HP1BP3, MAP9, NPL, GCAT, LRRC1, C6orf52,
MIR4680, CANX, MRTFB, HYKK, PDE5A, FAAH2, GPRASP3, MAST2, BAP1, PIGA, CHFR, BRIP1, LOC100131347, EXOSC4, ALG2, ERCC6L, MPHOSPH6, ANXA4, HSPA14, BRD8, PA2G4, ILDR2, DCUN1D2, ACBD6, LPP-AS2,
ATRN, FAM86DP, MICU1, ATP7A, ARHGAP1, ALAS1, MBOAT7, MARVELD2, ERN1, IBA57, NEK1, PMM2, NCOR1, CEP41, JPT2, ACCS, EMB, KRIT1, SLC66A3, BBS5, CCDC92, PRMT5, HAR1B, POLA1, CYSTM1,
H2AC16, CCDC122, MCMDC2, P4HA1, IFIH1, ASNS, CDC25A, NPRL3, CFAP206, LAMP1, INPP4B, GOLGA8B, CAMKMT, CEACAM1, PRAF2, GLCE, FNIP2, OTUD3, LRRFIP2, CDKN3, ANXA7, FMO4, MXD4, MRPL41, JMJD1C,
COX15, B9D2, CIAO2B, IKZF4, INO80, RTL8A, LINC00685, PCGF5, COPS9, PRDX3, NUDT5, NAPRT, ARFGAP1, DPY19L3, AJUBA, LOC283922, GBGT1, EZH2, FAAP100, AACS, HDAC6, FDPS, GNAZ, CLSPN, LOC441242,
CXXC1, RTRAF, MCM4, ACTR8, HTR6, GLIPR1, B3GALNT2, CHAC2, PINK1, EPC2, DENND2C, HEATR6, CCNF, IFT27, MIMS2, MRPS7, C5orf24, SACK1D, ELL2, MAP4K1, HEXA, PBXIP1, KLF11, FASLG, NDUFS3,
OGG1, LRIG2, LARP1B, ARL2, LIPT2, FBXO30, AATF, COX5A, DHFR, C15orf61, FAM161A, PLK2, GCSH, ITPR3, P2RY8, KDM1B, HYCC1, HEATR5A, CHSY1, CEP112, PARP16, APOC1, CRIP3, IFIT2, NABP1,
POLR2J3, ORC5, MOSMO, KLHL7, C3orf62, FBXO42, ENTPD7, ABCB8, DHODH, PKP4, MRPL58, ETFA, BCKDHA, CABLES2, MSL3B, ATF6B, DPH2, SLC66A1, FUT4, CDC42BPG, MIR4767, MACROD1, CZIB, FBXO11, LNP1,
LOC257396, ANKRD13C-DT, GLI4, MBLAC2, ARRDC4, CFAP418, GALNT2, KLHL12, BRCA2, LOC100499484, NMNAT1, LMTK2, ATPAF1, GEM, ADNP, MTG2, KBTBD4, MPPE1, FKRP, CHPF, DNAL4, GTF2F2, LOC643387, EEA1, PLEKHH2,
CHCHD4, CCDC18, MTIF2, PALS1, NUDT17, DHRS4L2, CLHC1, MRPL52, ABHD6, NRBP2, DDX54, PRKN, LOXL1, CCNB1, EID3, PAN3-AS1, CEPT1, ARMC9, DDX49, DOCK7, GRHL1, DCTPP1, ADAM8, NEU3, MIR3667HG,
ANAPC7, DZANK1, LSM10, EMC6, ENG, NDUFA13, KIAA0513, OPTN, LARS2, ETF1, MT1X, C16orf46, MOCS2, CEP63, C11ORF48, HOXB2, HDLBP, INPPL1, MPLKIP, ACOT4, PEX11A, MICU3, PIBF1, OPRL1, NOXA1,
PHLDA1, P3H4, B9D1, CCDC141, PPP4R1, CGGBP1, ATAD5, FAM221B, DERL3, NARS2, MIR1908, ENPP4, NDUFB11, OIP5, CLTCL1, GAB2, NEK3, KCTD6, AHI1-DT, FTO, KCNQ5, PBK, CTSC, EFCAB6, MIGA1,
HS6ST1, ANKIB1, LINC00235, DNAJB9, PPP1R13B, CUL3, LOC202181, EPS15L1, CD151, ELOF1, PPP1R3B, COX11, GM2A, MIGA2, PREPL, KCMF1, MRPL45, SHLD1, CFAP68, AAGAB, CPPED1, OST4, METTL22, GOSR1, CEP78,
PKMYT1, NCOA3, MIR4469, HSD17B4, AKT1S1, MIS18A, EID1, ASAH2B, CIART, CRYZL1, EFTUD2, KLC2, COMMD3, KIDINS220, CNN3, CSRP2, MIR596, PIGB, ERCC1, GATC, HMGCR, H4C2, HAUS3, SAMTOR, NOC4L,
LYRM4, MIPEP, DPH6, FAM217B, PPP1R8, ANKRD13A, TLCD3A, MITD1, CHCHD3

Set: H3K27ac_CD4+ CD25- CD45RA+ Naive Primary Cells
